Organism: Homo sapiens
Source: SMPDB, Enrichment Map gene sets

Genes (28):
- ABAT (4-aminobutyrate aminotransferase)
- ACAA2 (acetyl-CoA acyltransferase 2)
- ACAD8 (acyl-CoA dehydrogenase family member 8)
- ACADM (acyl-CoA dehydrogenase medium chain)
- ACADS (acyl-CoA dehydrogenase short chain)
- ACADSB (acyl-CoA dehydrogenase short/branched chain)
- ACAT1 (acetyl-CoA acetyltransferase 1)
- ALDH2 (aldehyde dehydrogenase 2 family member)
- ALDH6A1 (aldehyde dehydrogenase 6 family member A1)
- AOX1 (aldehyde oxidase 1)
- AUH (AU RNA binding methylglutaconyl-CoA hydratase)
- BCAT1 (branched chain amino acid transaminase 1)
- BCKDHA (branched chain keto acid dehydrogenase E1 subunit alpha)
- BCKDHB (branched chain keto acid dehydrogenase E1 subunit beta)
- DBT (dihydrolipoamide branched chain transacylase E2)
- DLD (dihydrolipoamide dehydrogenase)
- ECHS1 (enoyl-CoA hydratase, short chain 1)
- HIBADH (3-hydroxyisobutyrate dehydrogenase)
- HIBCH (3-hydroxyisobutyryl-CoA hydrolase)
- HMGCL (3-hydroxy-3-methylglutaryl-CoA lyase)
- HMGCS2 (3-hydroxy-3-methylglutaryl-CoA synthase 2)
- HSD17B10 (hydroxysteroid 17-beta dehydrogenase 10)
- IVD (isovaleryl-CoA dehydrogenase)
- MCCC1 (methylcrotonyl-CoA carboxylase subunit 1)
- MCCC2 (methylcrotonyl-CoA carboxylase subunit 2)
- OXCT1 (3-oxoacid CoA-transferase 1)
- PCCA (propionyl-CoA carboxylase subunit alpha)
- PCCB (propionyl-CoA carboxylase subunit beta)

Pathway: 3-Methylglutaconic Aciduria Type III
Identifier: SMP0000140
